# 4,5,6,7-tetrabromobenzotriazole CTD 00003398

Organism: Homo sapiens
Source: Enrichr library DSigDB
Set type: genes related to a drug: targets, kinase assay hits, perturbation signatures and literature links
Resource: http://tanlab.ucdenver.edu/DSigDB/DSigDBv1.0/

Genes (23):
CSNK2A1, SLC39A7, PIM2, ATXN2, ATAD5, CASP8, RNF7, ITPKC, BAX, NFE2L2, PIM1, USP1, BCL2L1, BCL2, CYP3A4, CASP3, GEM, VDR, IKZF1, CASP9, KAT2A, TNFSF10, NFKB1
